Martsolf syndrome
Homo sapiens, DisGeNET, all sources

UMLS: C0796037
Class: Disease or Syndrome

Score 0.3 or more (2):
RAB3GAP2 RAB3GAP1

Score below 0.1, mostly text-mined (4):
- RASA1 (RAS p21 protein activator 1)
- RBL2 (RB transcriptional corepressor like 2)
- NOLC1 (nucleolar and coiled-body phosphoprotein 1)
- RAB18 (RAB18, member RAS oncogene family)
